microRNA set: serine family amino acid biosynthetic process
Species: Homo sapiens
Database: miEAA, miRPathDB GO Biological process mature

microRNAs (3):
hsa-miR-145-5p, hsa-miR-193b-3p, hsa-miR-615-3p
